Ileal stricture
Homo sapiens, Human Phenotype Ontology gene annotations

A pathological narrowing of the ileum that is caused by the development of a ring of scar tissue that constricts the ileal lumen.

Identifier: HP:0020002
Parent terms: is a Abnormal ileum morphology

Genes with this phenotype in their diseases (1):
- CARD8 (caspase recruitment domain family member 8): inflammatory bowel disease 30 (OMIM:619079, 1/3)
